KLF11 (KLF transcription factor 11) (part 5 of 5)
Homo sapiens, GTRD 20.06

Method: at least one ChIP-seq meta-cluster of the factor in the promoter, -1000 to +100 bp from the transcription start site

Bound genes, continued:
SH3RF3, SH3TC1, SH3YL1, SHANK2, SHARPIN, SHB, SHBG, SHC1, SHC4, SHCBP1, SHD, SHFL, SHISA4, SHISA5, SHKBP1, SHLD2, SHLD2P1, SHMT1, SHMT2, SHOC2, SHPK, SHPRH, SHQ1, SHROOM1, SIAE,
SIAH1, SIAH2, SIDT2, SIGIRR, SIGLECL1, SIGMAR1, SIK2, SIKE1, SIL1, SIM1, SIMC1, SIN3A, SIN3B, SINHCAF, SIPA1L1, SIPA1L3, SIRAL1, SIRAL2, SIRT1, SIRT2, SIRT3, SIRT4, SIRT5, SIRT6, SIRT7,
SIVA1, SIX1, SIX4, SIX5, SKA1, SKA2, SKA3, SKAP1, SKAP2, SKI, SKIC2, SKIC8, SKIDA1, SKIL, SKP1, SKP2, SLA, SLAIN2, SLBP, SLC10A3, SLC10A7, SLC11A2, SLC12A1, SLC12A2, SLC12A2-DT,
SLC12A4, SLC12A5, SLC12A5-AS1, SLC12A6, SLC12A7, SLC12A9, SLC12A9-AS1, SLC14A2, SLC15A4, SLC16A1, SLC16A10, SLC16A11, SLC16A13, SLC16A2, SLC16A3, SLC16A5, SLC16A7, SLC17A5, SLC17A6, SLC17A7, SLC18B1, SLC19A1, SLC19A2, SLC19A3, SLC1A3,
SLC1A4, SLC1A5, SLC20A1, SLC20A2, SLC22A11, SLC22A15, SLC22A17, SLC22A23, SLC22A4, SLC22A5, SLC23A2, SLC24A1, SLC25A1, SLC25A10, SLC25A11, SLC25A12, SLC25A14, SLC25A15, SLC25A16, SLC25A17, SLC25A18, SLC25A19, SLC25A20, SLC25A22, SLC25A23,
SLC25A25, SLC25A26, SLC25A27, SLC25A28, SLC25A29, SLC25A3, SLC25A30, SLC25A32, SLC25A33, SLC25A34, SLC25A35, SLC25A36, SLC25A37, SLC25A39, SLC25A4, SLC25A40, SLC25A42, SLC25A43, SLC25A44, SLC25A45, SLC25A5, SLC25A5-AS1, SLC25A51, SLC25A53, SLC25A6,
SLC26A2, SLC26A6, SLC26A7, SLC27A1, SLC27A3, SLC27A4, SLC27A5, SLC28A2-AS1, SLC29A1, SLC29A2, SLC2A1, SLC2A1-DT, SLC2A10, SLC2A11, SLC2A12, SLC2A13, SLC2A3, SLC2A4, SLC2A4RG, SLC2A6, SLC2A8, SLC2A9, SLC2A9-AS1, SLC30A1, SLC30A3,
SLC30A4, SLC30A5, SLC30A6, SLC30A6-DT, SLC30A7, SLC30A9, SLC31A1, SLC31A2, SLC33A1, SLC35A1, SLC35A2, SLC35A3, SLC35A4, SLC35A5, SLC35C1, SLC35D1, SLC35D2, SLC35D4, SLC35E1, SLC35E3, SLC35F2, SLC35F6, SLC35G1, SLC35H1, SLC36A1,
SLC36A4, SLC37A2, SLC37A4, SLC38A1, SLC38A10, SLC38A12, SLC38A2, SLC38A2-AS1, SLC38A3, SLC38A4, SLC38A4-AS1, SLC38A6, SLC38A9, SLC39A1, SLC39A10, SLC39A11, SLC39A13, SLC39A14, SLC39A2, SLC39A3, SLC39A6, SLC39A7, SLC39A8, SLC39A9, SLC3A2,
SLC40A1, SLC41A1, SLC41A2, SLC43A1, SLC43A2, SLC44A1, SLC44A2, SLC45A3, SLC45A4, SLC46A1, SLC46A3, SLC48A1, SLC49A3, SLC49A4, SLC4A11, SLC4A1AP, SLC4A2, SLC4A3, SLC4A7, SLC4A8, SLC4A8-AS1, SLC50A1, SLC51B, SLC52A2, SLC5A2,
SLC5A3, SLC5A6, SLC60A1, SLC66A1LP, SLC66A2, SLC66A3, SLC67A1, SLC68A1, SLC6A15, SLC6A4, SLC6A6, SLC6A9, SLC71A1, SLC71A2, SLC71A3P, SLC75A1, SLC7A1, SLC7A11, SLC7A2, SLC7A5, SLC7A5P1, SLC7A6, SLC7A6OS, SLC7A7, SLC7A8,
SLC8A2, SLC8B1, SLC9A1, SLC9A2, SLC9A3-OT1, SLC9A5, SLC9A6, SLC9A8, SLC9B1, SLC9C2, SLC9D1, SLCO2B1, SLCO4A1, SLCO4A1-AS1, SLCO4C1, SLCO5A1, SLCO5A1-AS1, SLF2, SLFN11, SLFN12, SLFN5, SLIT2, SLIT3, SLMAP, SLN,
SLTM, SLU7, SLX4IP, SLX9, SMAD1, SMAD2, SMAD3, SMAD4, SMAD6, SMAGP, SMAP1, SMAP2, SMARCA2, SMARCA4, SMARCA5, SMARCAD1, SMARCAD1-DT, SMARCAL1, SMARCB1, SMARCC1, SMARCC2, SMARCD2, SMARCE1, SMC1A, SMC2,
SMC3, SMC4, SMC5, SMC6, SMCHD1, SMCO4, SMCR8, SMDT1, SMG1, SMG1P1, SMG1P3, SMG1P5, SMG5, SMG6, SMG7, SMG7-AS1, SMG8, SMG9, SMIM1, SMIM10, SMIM10L2A, SMIM10L2B, SMIM12, SMIM14, SMIM14-DT,
SMIM15, SMIM19, SMIM2-AS1, SMIM20, SMIM26, SMIM29, SMIM30, SMIM7, SMNDC1, SMO, SMOC1, SMOX, SMPD1, SMPD2, SMPD3, SMPD4, SMPD4BP, SMS, SMTN, SMU1, SMUG1, SMURF1, SMURF2, SMYD4, SMYD5,
SNAI1, SNAI3, SNAI3-AS1, SNAP23, SNAP25-AS1, SNAP29, SNAP47, SNAPC1, SNAPC2, SNAPC3, SNAPC4, SNAPC5, SNAPIN, SNCB, SND1, SNED1, SNF8, SNHG1, SNHG10, SNHG11, SNHG12, SNHG15, SNHG16, SNHG17, SNHG18,
SNHG19, SNHG20, SNHG21, SNHG25, SNHG29, SNHG3, SNHG31, SNHG32, SNHG33, SNHG4, SNHG5, SNHG7, SNHG8, SNIP1, SNN, SNORA13, SNORA16A, SNORA21, SNORA24, SNORA26, SNORA48, SNORA50C, SNORA57, SNORA78, SNORA80D,
SNORC, SNORD101, SNORD104, SNORD118, SNORD12C, SNORD13, SNORD15A, SNORD2, SNORD25, SNORD26, SNORD27, SNORD35B, SNORD42B, SNORD43, SNORD45C, SNORD46, SNORD48, SNORD54, SNORD55, SNORD58B, SNORD60, SNORD95, SNPH, SNRK, SNRNP200,
SNRNP25, SNRNP27, SNRNP40, SNRNP48, SNRNP70, SNRPA, SNRPA1, SNRPA1-DT, SNRPB, SNRPB2, SNRPC, SNRPD1, SNRPD2, SNRPD3, SNRPE, SNRPG, SNTA1, SNTB1, SNTB2, SNTG1, SNU13, SNUPN, SNX1, SNX11, SNX12,
SNX13, SNX14, SNX15, SNX16, SNX17, SNX18, SNX2, SNX21, SNX22, SNX24, SNX25, SNX29, SNX3, SNX30, SNX30-DT, SNX32, SNX33, SNX6, SNX7, SNX8, SNX9, SOAT1, SOBP, SOCS1, SOCS2,
SOCS3, SOCS3-DT, SOCS4, SOCS5, SOCS7, SOD1, SOD2, SOD3, SON, SORBS1, SORBS3, SORD, SORL1, SORT1, SOS1, SOS2, SOWAHC, SOX12, SOX13, SOX2, SOX2-OT, SOX6, SOX9, SOX9-AS1, SP1,
SP100, SP140L, SP2, SP3, SP4, SP6, SPA17, SPACA6, SPACA9, SPAG1, SPAG16, SPAG17, SPAG4, SPAG5, SPAG7, SPAG8, SPAG9, SPART, SPAST, SPATA1, SPATA13, SPATA17, SPATA2, SPATA20, SPATA24,
SPATA2L, SPATA33, SPATA4, SPATA41, SPATA6, SPATA6L, SPATA7, SPATC1L, SPATS2, SPATS2L, SPC24, SPC25, SPCS1, SPCS2, SPCS3, SPCS3-AS1, SPDL1, SPDYA, SPECC1, SPECC1L, SPECC1L-ADORA2A, SPECC1P2, SPEF2, SPEN, SPESP1,
SPG11, SPG21, SPHK1, SPHK2, SPICE1, SPIDR, SPIN1, SPIN2B, SPIN3, SPIN4, SPINDOC, SPINT2, SPIRE1, SPIRE2, SPMAP2L, SPMIP3P1, SPMIP6, SPMIP8, SPNS1, SPOCD1, SPOCK2, SPON2, SPOP, SPOPL, SPOUT1,
SPPL2A, SPPL2B, SPPL3, SPR, SPRED1, SPRED2, SPRED3, SPRING1, SPRTN, SPRY1, SPRY2, SPRY3, SPRY4, SPRYD3, SPRYD4, SPRYD7, SPSB3, SPSB4, SPTAN1, SPTBN1, SPTBN4, SPTLC1, SPTLC2, SPTSSA, SPTY2D1,
SQLE, SQLE-DT, SQOR, SQSTM1, SRA1, SRBD1, SRC, SRCAP, SRCAP-AS1, SRCIN1, SRD5A1, SRD5A3, SRD5A3-AS1, SREBF1, SREBF2, SREK1IP1, SRF, SRFBP1, SRGAP1, SRGAP2, SRGAP2C, SRGAP3, SRGN, SRI, SRM,
SRP14, SRP14-DT, SRP19, SRP54, SRP68, SRP72, SRP72P2, SRP9, SRPK1, SRPK2, SRPRA, SRPX, SRR, SRRD, SRRM1, SRRM2, SRRM2-AS1, SRRM3, SRRM5, SRRT, SRSF1, SRSF10, SRSF11, SRSF2, SRSF3,
SRSF4, SRSF5, SRSF6, SRSF7, SRSF9, SRXN1, SS18, SS18L1, SS18L2, SSB, SSBP1, SSBP2, SSBP3, SSC4D, SSH2, SSNA1, SSPN, SSR1, SSR2, SSR3, SSR4, SSR4P1, SSTR2, SSTR5, SSTR5-AS1,
SSU72, SSU72-AS1, SSUH2, ST13, ST20, ST20-MTHFS, ST3GAL1, ST3GAL2, ST3GAL3, ST3GAL5, ST3GAL6, ST6GAL1, ST6GALNAC2, ST6GALNAC3, ST6GALNAC4, ST6GALNAC5, ST6GALNAC6, ST7-OT4, ST7L, ST8SIA4, STAC, STAC2, STAG1, STAG1-DT, STAG2,
STAG3, STAG3L1, STAG3L3, STAG3L4, STAG3L5P, STAM, STAM-DT, STAM2, STAMBP, STAMBPL1, STAP2, STARD10, STARD13, STARD3, STARD3NL, STARD4, STARD5, STARD6, STARD7, STARD8, STARD9, STAT1, STAT2, STAT3, STAT5A,
STAT6, STAU2, STC2, STEAP1, STEAP2, STEAP2-AS1, STEAP4, STEEP1, STIL, STIM1, STIM2, STIM2-AS1, STIMATE, STIMATE-MUSTN1, STIP1, STK10, STK11, STK11IP, STK16, STK17A, STK17B, STK24, STK25, STK26, STK3,
STK32A, STK32C, STK33, STK35, STK36, STK38, STK38L, STK4, STK4-DT, STK40, STKLD1, STMN1, STMN3, STMP1, STN1, STOM, STOML1, STOML2, STON2, STOX1, STPG1, STPG2, STRADA, STRADB, STRAP,
STRIP1, STRIP2, STRN, STRN3, STRN4, STT3A, STT3A-AS1, STT3B, STUB1, STUB1-DT, STX10, STX11, STX12, STX16, STX16-NPEPL1, STX17, STX18, STX18-AS1, STX1A, STX2, STX3, STX5, STX5-DT, STX6, STX7,
STX8, STXBP1, STXBP3, STXBP4, STXBP5-AS1, STXBP5L, STYK1, STYX, STYXL1, SUB1, SUCLA2, SUCLA2-AS1, SUCLG2, SUCLG2-DT, SUCO, SUDS3, SUFU, SUGCT, SUGP1, SUGP2, SUGT1, SUGT1-DT, SUGT1P3, SUGT1P4-STRA6LP, SUGT1P4-STRA6LP-CCDC180,
SULF2, SULT2B1, SULT6B1, SUMF2, SUMO1, SUN1, SUN2, SUOX, SUPT16H, SUPT20H, SUPT3H, SUPT4H1, SUPT5H, SUPT6H, SUPT7L, SUPV3L1, SURF1, SURF2, SURF4, SUSD6, SUV39H1, SUV39H2, SUZ12, SVBP, SVIL-AS1,
SVIP, SVOP, SWI5, SWSAP1, SWT1, SYAP1, SYBU, SYCE2, SYCE3, SYDE2, SYF2, SYMPK, SYN1, SYN2, SYNC, SYNCRIP, SYNE3-AS1, SYNE4, SYNGAP1, SYNGR2, SYNGR3, SYNGR4, SYNJ1, SYNJ2, SYNPO,
SYNPO2, SYNRG, SYP, SYPL1, SYPL2, SYS1, SYS1-DBNDD2, SYT11, SYT14, SYT17, SYT2, SYT4, SYT5, SYT7, SYTL2, SYTL3, SYVN1, SZRD1, SZT2, TAB1, TAB2, TAB3, TACC3, TACO1, TACR1-AS1,
TADA1, TADA2A, TADA2B, TADA3, TAF1, TAF10, TAF12, TAF13, TAF15, TAF1A, TAF1A-AS1, TAF1B, TAF1C, TAF1D, TAF2, TAF3, TAF4, TAF4B, TAF5, TAF6, TAF6L, TAF7, TAF8, TAF9, TAF9B,
TAFA2, TAFAZZIN, TAGAP-AS1, TAGLN, TAGLN2, TALDO1, TAMALIN, TAMM41, TANGO2, TANGO6, TANK, TAOK1, TAOK2, TAOK3, TAP1, TAP2, TAPBP, TAPBPL, TARBP2, TARDBP, TARS1, TARS2, TAS1R1, TASOR, TASOR2,
TASP1, TAT-AS1, TATDN1, TATDN2, TATDN3, TAX1BP1, TAX1BP1-AS1, TAX1BP3, TBC1D1, TBC1D10A, TBC1D10B, TBC1D12, TBC1D13, TBC1D14, TBC1D15, TBC1D16, TBC1D17, TBC1D19, TBC1D2, TBC1D20, TBC1D22A, TBC1D22B, TBC1D23, TBC1D24, TBC1D25,
TBC1D2B, TBC1D30, TBC1D31, TBC1D4, TBC1D8, TBC1D8-AS1, TBC1D9B, TBCA, TBCB, TBCC, TBCCD1, TBCD, TBCEL, TBCK, TBK1, TBL1X, TBL1Y, TBL2, TBL3, TBP, TBPL1, TBX18, TBX2, TBX3, TBX6,
TBXA2R, TBXAS1, TCAF1, TCAIM, TCAM1P, TCEA1, TCEA2, TCEANC2, TCERG1, TCF12, TCF19, TCF25, TCF3, TCF4, TCF7, TCF7L1, TCF7L2, TCFL5, TCIRG1, TCN2, TCOF1, TCP1, TCP11L1, TCP11L2, TCTA,
TCTN1, TCTN2, TCTN3, TDH, TDH-AS1, TDP1, TDP2, TDRD3, TDRD7, TDRG1, TDRKH, TDRKH-AS1, TDRP, TEAD1, TEAD2, TEAD3, TEAD4, TEC, TECPR1, TECPR2, TECR, TECTB, TEDC1, TEDC2, TEF,
TEFM, TEKT3, TELO2, TEN1, TEN1-CDK3, TENM3, TENM4-AS1, TENT2, TENT4A, TENT4B, TENT5A, TENT5B, TENT5C, TENT5C-DT, TEP1, TEPSIN, TERF1, TERF2, TESC, TESK1, TESK2, TESMIN, TET1, TEX10, TEX14,
TEX2, TEX22, TEX26-AS2, TEX261, TEX264, TEX30, TEX38, TEX53, TEX54, TEX9, TFAM, TFAP4, TFB1M, TFCP2, TFDP2, TFE3, TFEB, TFG, TFIP11, TFIP11-DT, TFPI2, TFPT, TFR2, TFRC, TGDS,
TGFB1, TGFB1I1, TGFBI, TGFBR1, TGFBR2, TGFBR3, TGFBRAP1, TGIF1, TGIF2, TGM2, TGM5, TGOLN2, TGS1, TH2LCRR, THADA, THAP1, THAP10, THAP11, THAP12, THAP2, THAP3, THAP4, THAP5, THAP6, THAP7,
THAP7-AS1, THAP9, THAP9-AS1, THBS1, THBS2, THBS3, THBS3-AS1, THBS4, THBS4-AS1, THEM4, THEMIS2, THG1L, THNSL1, THOC1, THOC2, THOC5, THOC6, THOP1, THRA, THRAP3, THRB, THRSP, THSD1, THTPA, THUMPD1,
THUMPD3, THUMPD3-AS1, THYN1, TIAL1, TIAM1, TIAM2, TICRR, TIFA, TIGD1, TIGD2, TIGD3, TIGD4, TIGD5, TIGD6, TIGD7, TIMCC, TIMELESS, TIMM10, TIMM10B, TIMM13, TIMM17A, TIMM17B, TIMM21, TIMM22, TIMM23B,
TIMM29, TIMM44, TIMM50, TIMM8A, TIMM8B, TIMM9, TIMMDC1, TIMP1, TIMP2, TIMP3, TINAGL1, TINF2, TIPARP, TIPE1, TIPIN, TIPRL, TIRAP, TJAP1, TJP1, TJP2, TJP3, TK1, TK2, TKFC, TKT,
TLCD1, TLCD2, TLCD3A, TLCD3B, TLCD4, TLCD4-RWDD3, TLCD5, TLDC2, TLE1, TLE1-DT, TLE2, TLE3, TLE4, TLE5, TLE6, TLK1, TLL2, TLN1, TLNRD1, TLR3, TLR5, TM2D1, TM2D2, TM2D3, TM4SF1-AS1,
TM4SF19-AS1, TM4SF4, TM7SF2, TM9SF2, TM9SF4, TMA16, TMA7, TMBIM1, TMBIM6, TMC4, TMC7, TMCC1, TMCC1-DT, TMCC2, TMCO1, TMCO6, TMED1, TMED10, TMED2, TMED3, TMED4, TMED5, TMED7, TMED7-TICAM2, TMED9,
TMEM100, TMEM101, TMEM102, TMEM106A, TMEM106C, TMEM107, TMEM11, TMEM11-DT, TMEM115, TMEM116, TMEM117, TMEM120A, TMEM120B, TMEM121, TMEM121B, TMEM123, TMEM123-DT, TMEM126A, TMEM126B, TMEM127, TMEM128, TMEM129, TMEM131, TMEM132A, TMEM134,
TMEM135, TMEM138, TMEM139, TMEM141, TMEM143, TMEM144, TMEM147, TMEM147-AS1, TMEM14A, TMEM14B, TMEM14B-DT, TMEM14C, TMEM150A, TMEM150C, TMEM158, TMEM160, TMEM161A, TMEM161B, TMEM161B-DT, TMEM165, TMEM167A, TMEM167B, TMEM167B-DT, TMEM168, TMEM169,
TMEM170A, TMEM170B, TMEM175, TMEM177, TMEM179, TMEM179B, TMEM18, TMEM18-DT, TMEM181, TMEM183A, TMEM184A, TMEM184B, TMEM184C, TMEM185A, TMEM185B, TMEM186, TMEM187, TMEM191A, TMEM191C, TMEM192, TMEM198, TMEM198B, TMEM200A, TMEM200B, TMEM201,
TMEM203, TMEM205, TMEM208, TMEM209, TMEM216, TMEM217, TMEM218, TMEM219, TMEM220, TMEM220-AS1, TMEM221, TMEM222, TMEM223, TMEM230, TMEM231, TMEM232, TMEM234, TMEM237, TMEM242, TMEM243, TMEM245, TMEM248, TMEM250, TMEM253, TMEM254,
TMEM255B, TMEM256, TMEM258, TMEM259, TMEM260, TMEM263, TMEM263-DT, TMEM267, TMEM268, TMEM30A-DT, TMEM33, TMEM35B, TMEM37, TMEM38A, TMEM38B, TMEM39A, TMEM39B, TMEM41A, TMEM41B, TMEM44, TMEM45A, TMEM50B, TMEM52, TMEM53, TMEM54,
TMEM59, TMEM60, TMEM62, TMEM63A, TMEM64, TMEM65, TMEM67, TMEM68, TMEM69, TMEM70, TMEM72-AS1, TMEM79, TMEM82, TMEM86A, TMEM87A, TMEM87B, TMEM8B, TMEM9, TMEM91, TMEM92, TMEM94, TMEM97, TMEM98, TMEM9B, TMLHE,
TMOD2, TMOD3, TMPO, TMPO-AS1, TMPOP2, TMPPE, TMPRSS5, TMSB10, TMSB15B, TMT1B, TMTC2, TMTC3, TMTC4, TMUB1, TMUB2, TMX1, TMX2, TMX2-CTNND1, TMX3, TMX4, TNC, TNFAIP1, TNFAIP3, TNFAIP8, TNFRSF10B,
TNFRSF10C, TNFRSF10D, TNFRSF12A, TNFRSF19, TNFRSF1A, TNFRSF1B, TNFRSF21, TNFSF9, TNIP1, TNIP2, TNK1, TNK2, TNKS, TNKS2, TNKS2-DT, TNNC2, TNNT1, TNPO1, TNPO2, TNRC18, TNRC6A, TNRC6B, TNRC6C, TNS1, TNS2,
TNS2-AS1, TNS3, TOB1, TOB1-AS1, TOB2, TOE1, TOGARAM1, TOLLIP, TOLLIP-DT, TOM1L1, TOM1L2, TOMM22, TOMM34, TOMM40, TOMM40L, TOMM5, TOMM6, TOMM7, TOMM70, TONSL, TOP1, TOP1MT, TOP2A, TOP2B, TOP3A,
TOP3B, TOP6BL, TOPBP1, TOPORS, TOR1A, TOR1AIP1, TOR1AIP2, TOR1B, TOR2A, TOR3A, TOR4A, TOX, TOX-DT, TOX2, TOX4, TP53, TP53BP1, TP53BP2, TP53I11, TP53I13, TP53I3, TP53INP1, TP53INP2, TP53RK, TP53TG1,
TPBG, TPBGL, TPCN1, TPCN2, TPD52, TPD52L1, TPD52L2, TPGS1, TPGS2, TPH2, TPI1, TPK1, TPM1, TPM2, TPM3, TPM3P9, TPM4, TPMT, TPP1, TPP2, TPPP3, TPRA1, TPRG1, TPRG1L, TPRKB,
TPRN, TPST1, TPST2, TPT1, TPX2, TRA2A, TRA2B, TRABD, TRABD-AS1, TRABD2B, TRADD, TRAF2, TRAF3IP2, TRAF3IP2-AS1, TRAF4, TRAF5, TRAF7, TRAFD1, TRAIP, TRAJ53, TRAJ54, TRAJ56, TRAJ57, TRAK1, TRAK2,
TRAM1, TRANK1, TRAP1, TRAPPC1, TRAPPC11, TRAPPC12, TRAPPC14, TRAPPC2, TRAPPC2B, TRAPPC2L, TRAPPC3, TRAPPC4, TRAPPC5, TRAPPC6A, TRAPPC6B, TRAPPC8, TRAPPC9, TRCR1, TRD-AS1, TRDJ1, TRDMT1, TREX1, TREX2, TRHDE, TRIAP1,
TRIB1, TRIB3, TRIL, TRIM11, TRIM11-AS1, TRIM13, TRIM14, TRIM15, TRIM2, TRIM21, TRIM24, TRIM25, TRIM26, TRIM27, TRIM28, TRIM3, TRIM32, TRIM33, TRIM34, TRIM35, TRIM36, TRIM37, TRIM38, TRIM39, TRIM4,
TRIM41, TRIM44, TRIM45, TRIM47, TRIM5, TRIM52, TRIM56, TRIM59, TRIM59-IFT80, TRIM61, TRIM62, TRIM65, TRIM67, TRIM68, TRIM69, TRIM80P, TRIM9, TRIO, TRIOBP, TRIP10, TRIP11, TRIP12, TRIP13, TRIP4, TRIQK,
TRIR, TRMO, TRMT1, TRMT10A, TRMT10C, TRMT11, TRMT112, TRMT13, TRMT1L, TRMT2A, TRMT44, TRMT5, TRMT6, TRMT61A, TRMT61B, TRMU, TRNAU1AP, TRNP1, TRNT1, TROAP, TRPA1, TRPC1, TRPC7, TRPM4, TRPM8,
TRPT1, TRPV3, TRPV4, TRRAP, TRUB2, TSACC, TSC1, TSC2, TSC22D1, TSC22D3, TSC22D4, TSEN2, TSEN34, TSEN54, TSFM, TSG101, TSGA10, TSHR, TSHZ1, TSHZ3, TSKU, TSKU-AS1, TSLIG1, TSLIG2, TSLIG3B,
TSLIG3C, TSLP, TSN, TSNARE1, TSNAX, TSNAX-DISC1, TSNAX-DT, TSNAXIP1, TSPAN1, TSPAN10, TSPAN11, TSPAN13, TSPAN14, TSPAN15, TSPAN17, TSPAN19, TSPAN3, TSPAN31, TSPAN32, TSPAN33, TSPAN5, TSPAN6, TSPAN9, TSPO, TSPYL1,
TSPYL2, TSPYL4, TSR1, TSR3, TSSC4, TSSK3, TSTD1, TSTD2, TTBK1, TTBK2, TTC12, TTC12-DT, TTC13, TTC14, TTC14-DT, TTC16, TTC17, TTC21A, TTC21B, TTC23, TTC23L, TTC23L-AS1, TTC27, TTC28, TTC29,
TTC3, TTC31, TTC32, TTC33, TTC38, TTC39A, TTC39B, TTC39C, TTC4, TTC41P, TTC5, TTC7A, TTC8, TTC9C, TTF1, TTF2, TTI1, TTI2, TTK, TTL, TTLL1, TTLL11, TTLL12, TTLL13, TTLL4,
TTLL5, TTLL6, TTLL7, TTLL9, TTPAL, TTTY14, TTYH2, TTYH3, TUB, TUBA1A, TUBA1B, TUBA1C, TUBA3FP, TUBA4A, TUBB, TUBB2A, TUBB3, TUBB4B, TUBG1, TUBG2, TUBGCP2, TUBGCP3, TUBGCP4, TUBGCP5, TUBGCP6,
TUFM, TUFT1, TULP3, TUSC1, TUSC2, TUT1, TUT4, TUT7, TVP23B, TVP23C, TVP23C-CDRT4, TWF1, TWF2, TWF2-DT, TWIST2, TWNK, TWSG1, TWSG1-DT, TXLNA, TXLNG, TXLNGY, TXN, TXN2, TXNDC11, TXNDC12,
TXNDC15, TXNDC16, TXNDC17, TXNDC5, TXNDC9, TXNIP, TXNL1, TXNL4A, TXNL4B, TXNRD1, TXNRD2, TXNRD3, TYK2, TYMP, TYMS, TYRO3, TYSND1, TYW1, TYW1B, TYW3, TYW5, TZMP1, U2AF1, U2AF1L4, U2SURP,
U2SURP-AS1, U73169.1, U8, UACA, UAP1, UAP1L1, UBA1, UBA2, UBA3, UBA5, UBA52, UBA6, UBA6-DT, UBAC2, UBAC2-AS1, UBALD2, UBAP2, UBAP2L, UBASH3B, UBB, UBC, UBE2B, UBE2C, UBE2D1, UBE2D2,
UBE2D3, UBE2D4, UBE2E1, UBE2E2, UBE2E2-DT, UBE2E3, UBE2F, UBE2F-SCLY, UBE2G1, UBE2H, UBE2I, UBE2L3, UBE2L5, UBE2L6, UBE2M, UBE2N, UBE2O, UBE2Q1, UBE2Q2, UBE2Q2P1, UBE2Q2P6, UBE2QL1, UBE2R2, UBE2S, UBE2T,
UBE2V1, UBE2V1P4, UBE2V2, UBE2W, UBE2Z, UBE3A, UBE3B, UBE3C, UBE3D, UBE4B, UBFD1, UBIAD1, UBL4A, UBL5, UBL7, UBL7-DT, UBOX5, UBP1, UBQLN1, UBQLN1-AS1, UBQLN2, UBQLN4, UBR1, UBR2, UBR3,
UBR4, UBR5, UBR7, UBTD1, UBTD2, UBTF, UBXN1, UBXN11, UBXN2A, UBXN2B, UBXN4, UBXN6, UBXN7, UBXN7-AS1, UBXN8, UCHL3, UCHL5, UCK2, UCKL1, UCN, UCP1, UCP2, UEVLD, UFC1, UFD1,
UFD1-AS1, UFL1, UFM1, UFSP1, UFSP2, UGCG, UGDH, UGDH-AS1, UGGT1, UGP2, UGT2A2, UGT2A3, UGT2B10, UHMK1, UHRF1, UHRF2, UIMC1, ULBP1, ULBP2, ULBP3, ULK1, ULK2, ULK3, ULK4, UMAD1,
UMPS, UNC119, UNC119B, UNC13A, UNC13B, UNC13D, UNC45A, UNC50, UNC5B, UNC79, UNC80, UNC93B1, UNG, UNKL, UNKL-AS1, UPF2, UPF3A, UPF3B, UPK3A, UPP1, UPP2, UPRT, UQCC1, UQCC2, UQCC3,
UQCC4, UQCC5, UQCC6, UQCR10, UQCR11, UQCRB, UQCRC2, UQCRFS1-DT, UQCRH, UQCRQ, URAHP, URB1, URB2, URGCP, URGCP-MRPS24, URI1, URM1, UROD, USB1, USE1, USF1, USF3, USH1G, USHBP1, USO1,
USP1, USP10, USP12, USP13, USP14, USP15, USP19, USP2, USP2-AS1, USP20, USP21, USP22, USP24, USP25, USP28, USP3, USP3-AS1, USP30, USP31, USP32, USP33, USP34, USP34-DT, USP35, USP36,
USP37, USP39, USP4, USP40, USP42, USP43, USP44, USP45, USP46, USP47, USP48, USP49, USP5, USP53, USP6NL-AS1, USP7, USP8, USPL1, UST, UTP11, UTP14A, UTP15, UTP18, UTP20, UTP25,
UTP3, UTP4, UTP6, UTS2B, UTY, UVRAG, UVSSA, UXS1, UXT, UXT-AS1, VAC14, VAMP1, VAMP3, VAMP4, VAMP5, VAMP7, VAMP8, VAPA, VAPB, VARS1, VARS2, VASH1, VASH2, VASN, VASP,
VAT1, Vault-3, VAV2, VAX2, VBP1, VCAN, VCF1, VCF2, VCL, VCP, VCPKMT, VDAC1, VDAC2, VDAC3, VEGFA, VEGFB, VESTAR, VEZT, VGF, VGLL2, VGLL3, VGLL4, VHL, VILL, VIM,
VIP, VIPAS39, VIPR1, VIRMA, VIRMA-DT, VKORC1, VKORC1L1, VLDLR, VLDLR-AS1, VMA12, VMA22, VMAC, VMP1, VOPP1, VPS11, VPS13A, VPS13B, VPS13B-DT, VPS13D, VPS16, VPS18, VPS25, VPS26A, VPS26B, VPS26C,
VPS28, VPS29, VPS33A, VPS33B, VPS33B-DT, VPS35, VPS35L, VPS37A, VPS37B, VPS37C, VPS37D, VPS39, VPS45, VPS4A, VPS4B, VPS50, VPS51, VPS52, VPS53, VPS72, VPS8, VPS9D1, VPS9D1-AS1, VRK1, VRK2,
VRK3, VRTN, VSIG10, VSIR, VSNL1, VSTM4, VTA1, VTI1A, VTI1B, VTN, VTRNA1-1, VTRNA1-2, VTRNA1-3, VTRNA2-1, VWA1, VWA3B, VWA5A, VWA5B2, VWA7, VWA8, VWA8-AS1, VWC2L, VWCE, WAC, WAPL-DT,
WARS1, WARS2, WARS2-AS1, WAS, WASF1, WASF2, WASF3, WASHC2A, WASHC2C, WASHC2FP, WASHC3, WASHC4, WASHC5, WASL, WASL-DT, WBP1, WBP11, WBP2, WBP2NL, WDCP, WDFY1, WDFY2, WDFY3, WDFY3-AS2, WDHD1,
WDPCP, WDR1, WDR11, WDR11-DT, WDR12, WDR13, WDR17, WDR18, WDR19, WDR20, WDR24, WDR25, WDR26, WDR27, WDR3, WDR31, WDR35, WDR35-DT, WDR36, WDR37, WDR4, WDR41, WDR43, WDR44, WDR45,
WDR45B, WDR46, WDR47, WDR48, WDR5, WDR53, WDR54, WDR55, WDR59, WDR6, WDR62, WDR64, WDR7, WDR70, WDR73, WDR74, WDR75, WDR76, WDR77, WDR81, WDR82, WDR83, WDR83OS, WDR87, WDR89,
WDR90, WDR91, WDR93, WDSUB1, WDTC1, WEE1, WEE2-AS1, WFDC2, WFS1, WHAMM, WHR1, WHRN, WHSC1L2P, WIPF2, WIPI1, WIPI2, WIZ, WNT2B, WNT7B, WRAP53, WRAP73, WRN, WRNIP1, WSB1, WSB2,
WTAP, WTIP, WWC1, WWC2, WWC3, WWOX, WWP1, WWP2, WWTR1, WWTR1-AS1, XAB2, XBP1, XCR1, XG, XIAP, XKR4-AS1, XKR6, XKR9, XNDC1N, XPA, XPC, XPNPEP1, XPNPEP3, XPO1, XPO6,
XPO7, XPOT, XPOTP1, XPR1, XRCC1, XRCC2, XRCC3, XRCC4, XRCC5, XRCC6, XRN1, XRN2, XRRA1, XXYLT1, XYLB, XYLT1, XYLT2, YAE1, YAE1-DT, YAF2, YAP1, YAP1-DT, YARS1, YBEY, YBX1,
YBX1P7, YBX2, YBX3, YDJC, YEATS2, YEATS4, YES1, YIF1A, YIF1B, YIPF1, YIPF2, YIPF3, YIPF4, YIPF5, YIPF6, YJU2, YJU2B, YKT6, YLPM1, YME1L1, YOD1, YPEL1, YPEL2, YPEL3, YPEL3-DT,
YPEL5, YRDC, YTHDC1, YTHDC2, YTHDF1, YTHDF2, YTHDF3, YWHAB, YWHAE, YWHAG, YWHAH, YWHAQ, YWHAZ, YY1, Y_RNA, Z82244.2, Z93241.1, Z93930.2, Z94721.1, Z95114.1, Z95114.4, Z98752.4, Z99572.1, Z99774.1, Z99943.1,
ZAR1L, ZBBX, ZBED11, ZBED3-AS1, ZBED4, ZBED5, ZBED5-AS1, ZBED6, ZBED8, ZBED8L, ZBTB1, ZBTB10, ZBTB11, ZBTB12, ZBTB14, ZBTB17, ZBTB18, ZBTB20, ZBTB20-AS4, ZBTB21, ZBTB22, ZBTB24, ZBTB25, ZBTB26, ZBTB3,
ZBTB33, ZBTB34, ZBTB35, ZBTB37, ZBTB38, ZBTB4, ZBTB40, ZBTB41, ZBTB43, ZBTB44, ZBTB44-DT, ZBTB45, ZBTB48, ZBTB49, ZBTB5, ZBTB7A, ZBTB7B, ZBTB8A, ZBTB8B, ZBTB9, ZC2HC1A, ZC2HC1C, ZC3H10, ZC3H11A, ZC3H12A,
ZC3H12C, ZC3H13, ZC3H18, ZC3H3, ZC3H4, ZC3H6, ZC3H7A, ZC3H7B, ZC3H8, ZC3HC1, ZC4H2, ZCCHC10, ZCCHC12, ZCCHC17, ZCCHC2, ZCCHC24, ZCCHC4, ZCCHC7, ZCCHC8, ZCCHC9, ZCRB1, ZCWPW1, ZCWPW2, ZDHHC1, ZDHHC12,
ZDHHC13, ZDHHC14, ZDHHC16, ZDHHC17, ZDHHC18, ZDHHC2, ZDHHC20, ZDHHC23, ZDHHC24, ZDHHC3, ZDHHC5, ZDHHC6, ZDHHC7, ZDHHC8, ZDHHC9, ZEB1, ZEB1-AS1, ZEB2, ZER1, ZFAND1, ZFAND2A, ZFAND2A-DT, ZFAND2B, ZFAND3, ZFAND3-DT,
ZFAND4, ZFAND5, ZFAND6, ZFAS1, ZFAT, ZFC3H1, ZFHX3, ZFHX3-AS1, ZFP1, ZFP28, ZFP28-DT, ZFP3, ZFP3-DT, ZFP30, ZFP36, ZFP36L1, ZFP37, ZFP41, ZFP62, ZFP69, ZFP90, ZFP91, ZFPL1, ZFPM1, ZFR,
ZFTA, ZFTRAF1, ZFYVE1, ZFYVE16, ZFYVE19, ZFYVE21, ZFYVE26, ZFYVE27, ZFYVE28, ZGPAT, ZGRF1, ZHX1, ZHX1-C8orf76, ZHX3, ZIK1, ZKSCAN1, ZKSCAN2, ZKSCAN2-DT, ZKSCAN3, ZKSCAN4, ZKSCAN5, ZKSCAN8, ZMAT1, ZMAT2, ZMAT4,
ZMAT5, ZMIZ1, ZMIZ1-AS1, ZMIZ2, ZMPSTE24, ZMYM1, ZMYM2, ZMYM3, ZMYM4, ZMYM5, ZMYM6, ZMYND10, ZMYND12, ZMYND15, ZMYND19, ZMYND8, ZNF10, ZNF100, ZNF101, ZNF106, ZNF107, ZNF12, ZNF132, ZNF133, ZNF134,
ZNF136, ZNF138, ZNF14, ZNF140, ZNF141, ZNF142, ZNF143, ZNF143-AS1, ZNF146, ZNF148, ZNF155, ZNF16, ZNF160, ZNF165, ZNF169, ZNF17, ZNF174, ZNF18, ZNF180, ZNF181, ZNF184, ZNF189, ZNF19, ZNF195, ZNF2,
ZNF20, ZNF200, ZNF202, ZNF205, ZNF207, ZNF211, ZNF213, ZNF213-AS1, ZNF214, ZNF215, ZNF217, ZNF219, ZNF22, ZNF221, ZNF223, ZNF225, ZNF227, ZNF23, ZNF230-DT, ZNF232, ZNF232-AS1, ZNF233, ZNF234, ZNF235, ZNF239,
ZNF24, ZNF248, ZNF25, ZNF25-DT, ZNF250, ZNF251, ZNF252P, ZNF252P-AS1, ZNF253, ZNF254, ZNF256, ZNF257, ZNF26, ZNF260, ZNF263, ZNF264, ZNF266, ZNF267, ZNF268, ZNF271P, ZNF273, ZNF274, ZNF276, ZNF277, ZNF28,
ZNF280A, ZNF280C, ZNF280D, ZNF281, ZNF282, ZNF283, ZNF285, ZNF286A, ZNF287, ZNF292, ZNF295-AS1, ZNF296, ZNF3, ZNF30, ZNF304, ZNF311, ZNF318, ZNF319, ZNF321P, ZNF322, ZNF324, ZNF324B, ZNF326, ZNF329, ZNF331,
ZNF333, ZNF335, ZNF337, ZNF337-AS1, ZNF33A, ZNF341, ZNF341-AS1, ZNF343, ZNF345, ZNF347, ZNF350, ZNF354A, ZNF354B, ZNF354C, ZNF367, ZNF382, ZNF383, ZNF384, ZNF385A, ZNF391, ZNF394, ZNF395, ZNF396, ZNF397, ZNF398,
ZNF407, ZNF407-AS1, ZNF408, ZNF410, ZNF414, ZNF415, ZNF417, ZNF418, ZNF419, ZNF420, ZNF425, ZNF426, ZNF426-DT, ZNF428, ZNF429, ZNF43, ZNF430, ZNF431, ZNF432, ZNF433, ZNF433-AS1, ZNF436, ZNF436-AS1, ZNF438, ZNF439,
ZNF44, ZNF440, ZNF441, ZNF442, ZNF443, ZNF444, ZNF446, ZNF45, ZNF451, ZNF460, ZNF461, ZNF467, ZNF468, ZNF470, ZNF470-DT, ZNF473, ZNF473-AS1, ZNF473CR, ZNF48, ZNF483, ZNF484, ZNF485, ZNF486, ZNF487, ZNF488,
ZNF490, ZNF491, ZNF492, ZNF493, ZNF497, ZNF500, ZNF503, ZNF503-AS1, ZNF503-AS2, ZNF506, ZNF507, ZNF510, ZNF511, ZNF511-PRAP1, ZNF512, ZNF512B, ZNF513, ZNF514, ZNF516, ZNF516-AS1, ZNF517, ZNF518B, ZNF519, ZNF521, ZNF524,
ZNF525, ZNF526, ZNF528, ZNF528-AS1, ZNF529, ZNF529-AS1, ZNF530, ZNF540, ZNF543, ZNF544, ZNF546, ZNF547, ZNF548, ZNF549, ZNF550, ZNF551, ZNF552, ZNF555, ZNF557, ZNF558, ZNF559, ZNF559-ZNF177, ZNF563, ZNF564, ZNF565,
ZNF567, ZNF568, ZNF569, ZNF56P, ZNF57, ZNF570, ZNF571, ZNF573, ZNF574, ZNF575, ZNF576, ZNF578, ZNF579, ZNF580, ZNF581, ZNF584, ZNF585A, ZNF585B, ZNF586, ZNF587, ZNF587B, ZNF592, ZNF593, ZNF594, ZNF594-DT,
ZNF595, ZNF596, ZNF597, ZNF598, ZNF599, ZNF600, ZNF605, ZNF606, ZNF606-AS1, ZNF607, ZNF608, ZNF609, ZNF610, ZNF611, ZNF613, ZNF615, ZNF616, ZNF620, ZNF621, ZNF622, ZNF623, ZNF624, ZNF625, ZNF626, ZNF627,
ZNF628, ZNF629, ZNF638, ZNF639, ZNF641, ZNF644, ZNF646, ZNF652, ZNF653, ZNF654, ZNF655, ZNF66, ZNF660, ZNF665, ZNF667, ZNF667-AS1, ZNF668, ZNF669, ZNF670, ZNF670-ZNF695, ZNF671, ZNF672, ZNF674, ZNF674-AS1, ZNF675,
ZNF677, ZNF678, ZNF680, ZNF681, ZNF682, ZNF687, ZNF687-AS1, ZNF689, ZNF69, ZNF691, ZNF691-DT, ZNF692, ZNF692-DT, ZNF695, ZNF696, ZNF697, ZNF699, ZNF7, ZNF70, ZNF700, ZNF701, ZNF702P, ZNF703, ZNF704, ZNF706,
ZNF708, ZNF709, ZNF71, ZNF710, ZNF713, ZNF714, ZNF717, ZNF718, ZNF721, ZNF724, ZNF726, ZNF730, ZNF732, ZNF736, ZNF737, ZNF738, ZNF74, ZNF740, ZNF749, ZNF75A, ZNF76, ZNF761, ZNF763, ZNF764, ZNF766,
ZNF767P, ZNF768, ZNF77, ZNF770, ZNF771, ZNF772, ZNF773, ZNF774, ZNF775, ZNF776, ZNF777, ZNF778, ZNF778-DT, ZNF781, ZNF782, ZNF783, ZNF784, ZNF785, ZNF786, ZNF787, ZNF789, ZNF79, ZNF790, ZNF790-AS1, ZNF791,
ZNF792, ZNF799, ZNF8, ZNF8-DT, ZNF8-ERVK3-1, ZNF800, ZNF805, ZNF808, ZNF81, ZNF813, ZNF814, ZNF816, ZNF816-ZNF321P, ZNF818P, ZNF821, ZNF823, ZNF826P, ZNF83, ZNF830, ZNF833P, ZNF836, ZNF837, ZNF839, ZNF841, ZNF843,
ZNF844, ZNF845, ZNF85, ZNF852, ZNF860, ZNF862, ZNF865, ZNF875, ZNF876P, ZNF878, ZNF879, ZNF880, ZNF888, ZNF891, ZNF892, ZNF90, ZNF91, ZNF92, ZNF93, ZNFX1, ZNG1A, ZNG1B, ZNG1E, ZNG1F, ZNHIT1,
ZNHIT3, ZNHIT6, ZNRD2, ZNRF1, ZNRF2, ZNRF3, ZPR1, ZRANB2, ZRANB2-DT, ZRANB3, ZRSR2, ZSCAN10, ZSCAN16, ZSCAN16-AS1, ZSCAN18, ZSCAN2, ZSCAN20, ZSCAN21, ZSCAN22, ZSCAN23, ZSCAN26, ZSCAN29, ZSCAN30, ZSCAN31, ZSCAN32,
ZSCAN5A, ZSCAN5A-AS1, ZSCAN9, ZSWIM1, ZSWIM2, ZSWIM3, ZSWIM4, ZSWIM6, ZSWIM8, ZSWIM9, ZWILCH, ZWINT, ZXDC, ZYG11B, ZYX, ZZEF1, ZZZ3
